Organism: Mus musculus
Source: Gene Ontology annotations
Aspect: biological process
Evidence codes: IEA electronic annotation; ISO sequence orthology; ISS sequence or structural similarity

Genes annotated directly (2):
- Csnk2a1 (casein kinase 2, alpha 1 polypeptide): involved in, ISS
- Htt (huntingtin): involved in, ISO; IEA

Genes annotated directly: involved in, IEA; ISO (4):
Kat5 Zdhhc19 Hspb8 Bag3

GO term: positive regulation of aggrephagy
Any process that activates or increases the frequency, rate or extent of aggrephagy.
Identifier: GO:1905337
Synonyms: up regulation of aggrephagy; up-regulation of aggrephagy; upregulation of aggrephagy
Parent terms: is a positive regulation of macroautophagy; is a regulation of aggrephagy
Regulates: positively regulates aggrephagy
